Galloway-Mowat syndrome 3
Homo sapiens, Alliance of Genome Resources disease annotations

A Galloway-Mowat syndrome that has material basis in homozygous or compound heterozygous mutation in the OSGEP gene on chromosome 14q11.

Identifier: DOID:0080245
Synonyms: GAMOS3; OSGEP-RELATED CONDITION
Parent terms: is a autosomal recessive disease; is a Galloway-Mowat syndrome
Evidence codes: IAGP association of genotype and phenotype; IEA electronic annotation

Associated genes (1):
- OSGEP (O-sialoglycoprotein endopeptidase): implicated via orthology, IEA based on Tcs3 (Dme) | implicated, IAGP
